# TCF12 (transcription factor 12) (part 1 of 5)

Organism: Homo sapiens
Source: UniBind robust binding sites
Method: ChIP-seq peaks with a well-placed motif match, within 1000 bases of a transcription start site; from most of the collection's experiments

Genes with a site, most supported first (13123):
ATP8B2, LINC01686, ENSG00000166272, IRF2BPL, MRPL34, RIPOR3-AS1, REPIN1, ENSG00000202360, SAMD11, LRRC47, ACOT7, PLEKHG5, NOL9, TAS1R1, CAMTA1, ENSG00000237436, ENSG00000270330, PIK3CD-AS2, CTNNBIP1, KIF1B, UBIAD1, MTHFR, RNU5E-1, AL021155.5, PRDM2,
KAZN, TMEM51, TMEM51-AS1, MFAP2, ENSG00000288636, ALDH4A1, IFFO2, LOC124903871, CAMK2N1, ENSG00000289402, HNRNPR, E2F2, ID3, CLIC4, STMN1, MIR3917, PDIK1L, DHDDS, WDTC1, ENSG00000224311, RCC1, TRNAU1AP, TAF12, AL360012.1, RNU11,
SRSF4, LOC400748, HDAC1, AC114489.1, S100PBP, YARS1, ZMYM4, CLSPN, TRAPPC3, MAP7D1, STK40, MANEAL, MACF1, LOC107984948, AKR1A1, MAST2, STIL, CDKN2C, ENSG00000290102, RNF11, TTC39A, PODN, OMA1, AL035411.3, LOC101926907,
ENSG00000290013, NFIA, DOCK7, DOCK7-DT, MIR6068, SGIP1, ENSG00000238139, DIRAS3, SRSF11, ANKRD13C, ANKRD13C-DT, LRRIQ3, FPGT, FPGT-TNNI3K, NEXN, TTLL7, RPF1, CTBS, ENSG00000284882, DDAH1, AC092807.3, PKN2, PKN2-AS1, LRRC8B, AL596214.1,
EVI5, BCAR3, MIR760, AL049796.1, SLC44A3-AS1, CNN3, SNX7, CDC14A, PRMT6, AHCYL1, INKA2, WNT2B, OLFML3, AL591742.2, NGF, CD58, MAN1A2, PHGDH, ZNF697, SEC22B, VPS45, ENSG00000285184, TARS2, ENSG00000203804, RN7SL473P,
ARNT, CELF3, TDRKH, TDRKH-AS1, C2CD4D, AL450992.1, S100A11, S100A2, GATAD2B, LOC101928059, DENND4B, ENSG00000289935, CRTC2, SLC39A1, CREB3L4, AL358472.3, THBS3, GBA1, ASH1L, LMNA, ENSG00000289593, NTRK1, AL138899.1, TAGLN2, COPA,
NCSTN, VANGL2, NDUFS2, RGS5, NUF2, LOC127814295, SFT2D2, SLC19A2, Z99572.1, FIRRM, METTL18, PRRX1, Z97200.1, ENSG00000231424, DNM3, SUCO, RABGAP1L, ABL2, GLUL, PTGS2, ENSG00000273129, RGS2, CDC73, NEK7, INAVA,
ENSG00000235121, ENSG00000228288, AC098934.4, KLHL12, ENSG00000224671, PLEKHA6, ELK4, NUCKS1, PLXNA2, LAMB3, SERTAD4, ENSG00000203706, HHAT, NEK2, NEK2-DT, ATF3, PTPN14, KCNK2, ENSG00000228536, DUSP10, MIA3, FBXO28, WDR26, ENAH, ENSG00000289602,
ENSG00000223282, ZNF678, LOC105373289, PCNX2, ENSG00000251508, KCNK1, ENSG00000289057, IRF2BP2, B3GALNT2, AL359764.2, PLD5, ZBTB18, ENSG00000289055, ADSS2, AL392083.1, ENSG00000289934, GATA3-AS1, GATA3, DHTKD1, SEPHS1, ENSG00000289585, PRPF18, DCLRE1C, NSUN6, SKIDA1,
AL358780.1, AL158211.3, C10orf67, C10orf67-AS1, ENSG00000277563, ACBD5, SVIL, ZNF438, AL359546.1, ITGB1-DT, CREM, BMS1, HNRNPF, DEPP1, ARHGAP22, DRGX, TFAM, FAM13C, ANK3, ADO, PBLD, SGPL1, ENSG00000289738, UNC5B, DDIT4,
DDIT4-AS1, DNAJB12, P4HA1, ADK, SAMD8, COMTD1, ZNF503, ZNF503-AS2, POLR3A, ZCCHC24, PRXL2A, TSPAN14, MINPP1, ENSG00000286445, STAMBPL1, ANKRD1, PPP1R3C, FGFBP3, EXOC6, CEP55, TBC1D12, AVPI1, ERLIN1, SLF2, AL138762.1,
NPM3, PDCD11, ATP5MK, GPAM, NHLRC2, DCLRE1A, ABLIM1, LOC101927692, PDZD8, TACC2, PLEKHA1, PTPRE, MIR210, MIR210HG, KCNQ1, TRIM3, EIF3F, DENND2B, TMEM41B, ZNF143, ZNF143-AS1, ENSG00000289518, CYP2R1, GTF2H1, NAV2,
ENSG00000270607, SVIP, AC006299.1, CCDC34, BDNF, RCN1, TCP11L1, CAPRIN1, LOC101929918, RAG1, TRAF6, ENSG00000280331, ENSG00000254427, ENSG00000289990, MDK, CKAP5, LRP4-AS1, SLC39A13, SLC39A13-AS1, PSMC3, CELF1, KBTBD4, NDUFS3, PTPRJ, CNOT12,
AP000781.1, SLC43A1, LPXN, ZFP91, ENSG00000255073, FADS2, FADS1, FADS3, ASRGL1, AP003306.2, MTA2, UBXN1, PLAAT3, RCOR2, PPP2R5B, ENSG00000290057, NEAT1, ENSG00000278144, ENSG00000278050, ENSG00000289883, MALAT1, LTBP3, ZNRD2, ENSG00000260233, MAP3K11,
SIPA1, KAT5, CFL1, MUS81, AP001107.3, ENSG00000289560, PC, KDM2A, RAD9A, RPS6KB2, GSTP1, CLPB, PDE2A-AS1, ARHGEF17, ARHGEF17-AS1, MRPL48, TSKU, TSKU-AS1, CAPN5, RSF1, PCF11, SYTL2, CCDC83, ENSG00000279742, PICALM,
PRSS23, CTSC, NAALAD2, PANX1, MAML2, CEP126, WTAPP1, CUL5, AP003307.1, ZC3H12C, NCAM1, ENSG00000227487, REXO2, ZPR1, PHLDB1, H2AX, USP2-AS1, SC5D, MIR100HG, CLMP, GRAMD1B, VWA5A, ETS1, MIR6090, PRDM10,
PRDM10-DT, WNK1, RAD52, AC004803.1, WNT5B, FBXL14, NRIP2, LOC124902860, AC005865.2, ENSG00000291189, AKAP3, NDUFA9, ENSG00000255639, VAMP1, COPS7A, AC125494.3, ENSG00000288814, MLF2, RPS20P29, ETV6, APOLD1, DDX47, ATF7IP, ENSG00000244573, ENSG00000290040,
LDHB, ENSG00000285854, BCAT1, ENSG00000255921, PPFIBP1, FAR2, CAPRIN2, LINC00941, AC010198.1, BICD1, BICD1-AS1, FGD4, YAF2, PPHLN1, SCAF11, ENSG00000289046, SLC38A2, SLC38A4-AS1, AC004241.4, SENP1, PFKM, CACNB3, PRPF40B, NCKAP5L, BCDIN3D-AS1,
LIMA1, ATF1, POU6F1, GALNT6, TAMALIN, TNS2, TNS2-AS1, HOXC4, ENSG00000273046, ENSG00000258086, AC079313.2, CD63, CD63-AS1, RAB5B, RPS26, AC034102.3, TIMELESS, SPRYD4, BAZ2A, PTGES3, LOC124902947, ARHGEF25, ENSG00000257953, LINC03235, KICS2,
ENSG00000243024, RASSF3, TMBIM4, ENSG00000228144, MDM2, TPH2, ENSG00000257839, NAP1L1, ATP2B1, ATP2B1-AS1, BTG1, ENSG00000245904, PLXNC1, MIR5700, ENSG00000289510, LINC02453, IGF1, HSP90B1, TTC41P, MIR3652, GLT8D2, HCFC2, CHST11, C12orf75, POLR3B,
CORO1C, SVOP, ENSG00000279630, KCTD10, UBE3B, ANKRD13A, ENSG00000280426, GPN3, FAM216A, SLC8B1, PLBD2, TAOK3, BICDL1, RNU4-1, SIRT4, COQ5, MLEC, P2RX7, LINC01089, LINC02985, CCDC62, HIP1R, TMED2, ENSG00000247373, RIMBP2,
AC148477.4, LINC00327, TNFRSF19, LNX2, ENSG00000186184, HSPH1, BRCA2, ZAR1L, NBEA, MAB21L1, PROSER1, NHLRC3, ENSG00000230731, SUCLA2, NUDT15, MED4, CAB39L, SETDB2, ENSG00000176124, DLEU2, ENSG00000275559, ENSG00000276089, ENSG00000233672, RNASEH2B, INTS6-AS1,
SUGT1, SUGT1-DT, RNU7-88P, TDRD3, UCHL3, ENSG00000261553, LMO7, RBM26, RBM26-AS1, GPC6, AL354811.1, MBNL2, FARP1, TM9SF2, ANKRD10, AL442128.2, PCID2, CUL4A, CDC16, TEP1, PIP4P1, PNP, NDRG2, ARHGEF40, AJUBA,
ENSG00000280129, SLC7A8, BCL2L2, PPP1R3E, IRF9, NFATC4, NPAS3, RPS29, LRR1, ARF6, ENSG00000214900, GNG2, NID2, FERMT2, AL352979.4, ENSG00000258503, TIMM9, KIAA0586, L3HYPDH, PPM1A, SIX1, HIF1A, ENSG00000258777, ZBTB25, ZBTB1,
PLEKHG3, MIR4708, ACTN1, DCAF5, EXD2, SLC39A9, ERH, LOC646548, PNMA1, ZNF410, ACYP1, ZC2HC1C, FOS, TGFB3, AC007686.3, POMT2, GSTZ1, PTPN21, CALM1, GPR68, PPP4R4, C14orf132, BDKRB2, ENSG00000258691, RTL1,
ZNF839, LINC02323, EIF5, ENSG00000291313, MEIS2, AC078909.1, THBS1, FSIP1, LOC105370941, GPR176, VPS18, EXD1, CHP1, NDUFAF1, TYRO3, ENSG00000259838, TMEM87A, ZNF106, MFAP1, MYEF2, CTXN2, MIR4716, GABPB1, ENSG00000244879, GABPB1-IT1,
PRTG, TCF12, VPS13C, ENSG00000259251, TLN2, TRIP4, MAP2K1, SMAD3, AAGAB, IQCH, CLN6, ENSG00000260007, ENSG00000245750, UACA, THSD4, CT62, PKM, STRA6, AC023300.1, SNUPN, ENSG00000260235, SNX33, HMG20A, PEAK1, SH2D7,
MORF4L1, PDE8A, MRPS11, MRPL46, POLG, POLG-DT, ANPEP, IDH2, MAN2A2, HDDC3, SLCO3A1, AC106028.2, AC106028.4, ENSG00000272888, ENSG00000288872, RGMA, MPG, AL023881.1, STUB1, ANTKMT, HAGH, FAHD1, ECI1, ENSG00000215154, LOC652276,
NAA60, ENSG00000263212, TFAP4, GLIS2, VASN, MIR365A, AC009152.6, VPS35L, REXO5, ERI2, DCUN1D3, LYRM1, EEF2K, POLR3E, IL21R, QPRT, PPP4C, ZNF48, PRR14, ZNF668, SHCBP1, DNAJA2, DNAJA2-DT, ZNF423, CHD9,
RPGRIP1L, FTO, MMP2, NLRC5, ADGRG1, TRADD, CTCF, AC020978.5, AC099314.1, NIP7, COG8, ENSG00000279123, ZNF23, ENSG00000247324, PHLPP2, AC009097.4, ZNF821, AC009127.1, IST1, ZFHX3, ZNRF1, AC099508.1, BCAR1, NUDT7, GAN,
ENSG00000289067, CMIP, AC099524.1, ENSG00000289733, COTL1, GSE1, RNF166, TUBB3, DEF8, ABR, MIR22, WDR81, AC090617.1, PAFAH1B1, ARRB2, SPAG7, AC004771.4, KIF1C, INCA1, TMEM95, SHBG, SAT2, DNAH2, ENSG00000288748, ENSG00000288929,
NAA38, CHD3, PER1, KRABD2, AC135178.4, MAP2K4, RPL21P122, PMP22, LOC124903931, ENSG00000279660, B9D1, AC124066.1, ALDH3A1, ULK2, AC015726.2, AKAP10, NATD1, KSR1, TLCD1, AC010761.6, TRAF4, FAM222B, ERAL1, AC104564.4, SSH2,
ENSG00000278977, RFFL, SLFN5, SLFN12, PIGW, MYO19, GGNBP2, ACACA, TADA2A, SYNRG, AC243585.2, ARHGAP23, LOC101929494, LASP1, PSMD3, RARA, ENSG00000264488, ACLY, STAT5B, ATP6V0A1, NAGLU, ENSG00000266929, AC100793.2, ETV4, MPP2,
G6PC3, UBTF, GRN, FZD2, GJC1, NMT1, HEXIM1, AC142472.1, HEXIM2, ENSG00000224505, ENSG00000262879, ENSG00000263293, PHB1, ENSG00000249406, TOB1, TOB1-AS1, TOM1L1, MSI2, VEZF1, ENSG00000280233, MTMR4, ENSG00000289147, LOC124904154, PRR11, SKA2,
MIR4729, CLTC, AC091271.1, MED13, ENSG00000289293, AC005972.3, CYB561, ACE, TEX2, AXIN2, PITPNC1, ABCA5, ENSG00000227036, SLC25A19, GRB2, ENSG00000265342, H3-3B, FBF1, JMJD6, METTL23, MFSD11, SRSF2, MGAT5B, LOC105371899, ENSG00000280122,
SEPTIN9, PGS1, CYTH1, LOC124904076, ENSG00000289913, NPLOC4, TSPAN10, AC145207.7, TGIF1, GAPLINC, ENSG00000262001, ADGRA3P1, AP005264.1, AFG3L2, PRELID3A, AP005482.2, ROCK1, CABLES1, AC011731.1, CDH2, TRAPPC8, AC009831.1, RNF138, ENSG00000265008, LOC112268208,
DTNA, MAPRE2, ARK2N, C18orf32, AC100778.3, MIR1539, MYO5B, ELAC1, ENSG00000267699, MBD2, TCF4, LINC01416, AC009271.1, WDR7, TXNL1, NEDD4L, SEC11C, PMAIP1, AC105094.2, PHLPP1, SERPINB8, LOC105372165, GRIN3B, MIDN, ENSG00000288704,
CIRBP, TCF3, AC005256.1, LINC01775, TBXA2R, CACTIN-AS1, TJP3, APBA3, MRPL54, SHD, DPP9, LOC105372253, CATSPERD, LONP1, INSR, ENSG00000267986, ENSG00000196605, S1PR2, KEAP1, ILF3, KANK2, ENSG00000267082, RAB3D, TMEM205, CCDC159,
EPOR, ZNF491, AC008543.5, SYCE2, DAND5, NDUFB7, TPM4, USE1, NR2F6, MVB12A, AC010319.3, COLGALT1, GDF15, HOMER3, ENSG00000269019, GATAD2A, POP4, AC008738.1, ENSG00000289378, CHST8, USF2, IGFLR1, ZNF383, ZNF570, ZNF569,
PSMD8, ENSG00000267375, FBXO17, AC011455.6, RPS16, SUPT5H, DLL3, SERTAD3, SERTAD3-AS1, NUMBL, COQ8B, RABAC1, PLAUR, SMG9, ERCC1, SIX5, IGFL4, HIF3A, ENSG00000279161, SLC1A5, NAPA, LIG1, ZSWIM9, DBP, FLT3LG,
ENSG00000273189, AC011495.3, CPT1C, FUZ, PPP2R1A, ZNF331, MYADM, ENSG00000228323, AC020922.4, U2AF2, ZNF304, AC005261.2, AC144450.1, ID2-AS1, ID2, HPCAL1, ODC1, ENSG00000257135, SLC66A3, RHOB, ENSG00000290108, AC023137.1, LDAH, APOB, TP53I3,
NCOA1, ZNF513, NRBP1, MRPL33, YPEL5, EHD3, ENSG00000119812, PRKD3, CDC42EP3, RMDN2, CYP1B1, CYP1B1-AS1, RNU6-951P, HNRNPLL, SRSF7, GEMIN6, ENSG00000227028, LRPPRC, ENSG00000288707, SOCS5, ENSG00000222005, CALM2, ENSG00000273269, FOXN2, LOC105374593,
SPTBN1, RTN4, CCDC88A, CCDC85A, COMMD1, EHBP1, UGP2, ENSG00000289943, VPS54, SERTAD2, LINC02576, ENSG00000226819, PNO1, DNAAF10, C2orf42, NAGK, AC007881.3, TPRKB, RTKN, MRPL53, TACR1-AS1, GGCX, VAMP8, ENSG00000203363, RNU1-38P,
KDM3A, AC012307.1, TMEM127, AC021188.1, TXNDC9, EIF5B, LINC01849, TBC1D8, TBC1D8-AS1, FHL2, LIMS1, ZC3H6, SLC20A1, ENSG00000237753, LINC01191, EN1, RNU4ATAC, ENSG00000265451, MAP3K2, AC068282.2, UGGT1, ENSG00000289982, ZRANB3, ZEB2, ENSG00000232606,
ENSG00000287115, ENSG00000231079, LYPD6B, TANC1, MARCHF7, AC009961.1, RBMS1, TANK, FIGN, AC019197.1, SCN9A, XIRP2, SP9, AC010894.3, CHN1, NFE2L2, AC079305.1, PDE11A, ZC3H15, GULP1, AKAP19, HIBCH, NAB1, AC006460.2, GLS,
AC005540.1, MOB4, HSPD1, CFLAR, ALS2, BMPR2, AC064836.3, ENSG00000289490, ENSG00000227946, METTL21A, PTH2R, MAP2, BARD1, MIR6809, TNS1, CNPPD1, ENSG00000290093, DNAJB2, DNPEP, SPEG, INHA, OBSL1, WDFY1, ENSG00000286239, IRS1,
DNER, ITM2C, PTMA, ATG16L1, RAB17, RAB17-DT, HES6, ING5, ENSG00000233806, TRIB3, TBC1D20, FAM110A, FKBP1A, ENSG00000274322, MIR6869, NSFL1C, ZNF343, CDC25B, PANK2, ENSG00000229539, TMEM230, TMX4, ENSG00000229766, LAMP5, LAMP5-AS1,
BFSP1, DSTN, ZNF133, KIZ, NXT1, ABHD12, GINS1, ENSG00000289875, ID1, MIR3193, LOC101929698, C20orf203, CBFA2T2, GGT7, SCAND1, AL161937.1, LINC01275, CEBPB-AS1, BCAS4, ZNF217, STX16, STX16-NPEPL1, GNAS, LSM14B, STMN3,
ADAMTS1, ENSG00000156273, PAXBP1, EPCIP-AS1, ENSG00000159216, DYRK1A, AP001437.1, ENSG00000205622, HSF2BP, RRP1B, PDXK, LSS, MCM3AP-AS1, C21orf58, ADA2, TXNRD2, CRKL, PPIL2, MAPK1, ZDHHC8BP, ADORA2A, CRYBB1, MIAT, ENSG00000231369, HSCB,
CHEK2, RBFOX2, Z95114.4, Y_RNA, EIF3D, GGA1, PDXP-DT, PDXP, TMA7B, MRTFA, RANGAP1, SREBF2, NDUFA6, NDUFA6-DT, AL021878.2, AL008718.2, ATXN10, TRMU, GRAMD4, TBC1D22A, PIM3, MOV10L1, PPP6R2, ITPR1, ITPR1-DT,
ARL8B, ENSG00000227110, MTMR14, OGG1, CRELD1, TATDN2, ENSG00000289763, MKRN2, IQSEC1, ANKRD28, NKIRAS1, RBMS3, RBMS3-AS3, TGFBR2, UBP1, CLASP2, ENSG00000223797, CTNNB1, ZBTB47, LIMD1, SETD2, ENSG00000227398, MAP4, CDC25A, COL7A1,
USP4, AMIGO3, INKA1, IFRD2, HEMK1, PCBP4, STAB1, PRKCD, FAM107A, CADPS, PRICKLE2, MAGI1-IT1, MAGI1, EOGT, ENSG00000244513, FOXP1, PDZRN3-AS1, PDZRN3, ENSG00000278934, GBE1, ST3GAL6, TMEM45A, RPL24, ENSG00000244119, PHLDB2,
AC117509.1, NEPRO-AS1, ZBTB20, ENSG00000242816, FAM162A, PLXNA1, CNBP, LOC105374101, AMOTL2, SLC35G2, RBP1, PLOD2, PFN2, AC117386.2, LINC01214, MED12L, MBNL1, MBNL1-AS1, AC117394.2, ENSG00000289885, MME, LINC00881, ENSG00000289409, CCNL1, RNA5SP146,
AC092944.1, SHOX2, RSRC1, PDCD10, SERPINI1, SEC62, FHL1P1, SKIL, PIK3CA, PIK3CA-DT, USP13, FXR1, KLHL24, ETV5, LOC102724877, PIGX, CEP19, FAM193A, RGS12, LRPAP1, STX18-AS1, WDR1, ENSG00000250634, CCDC149, RBPJ,
ARAP2-AS1, KLHL5, UGDH, UGDH-AS1, N4BP2, ENSG00000205794, UCHL1, UCHL1-DT, PHOX2B-AS1, PHOX2B, ATP8A1, ENSG00000260519, ATP10D, ENSG00000286294, CHIC2, ENSG00000287534, PDGFRA, ENSG00000283156, ENSG00000290817, UBA6, UBA6-DT, YTHDC1, RUFY3, GRSF1, FAM47E,
FAM47E-STBD1, SEPTIN11, ENSG00000289586, ANXA3, BMP2K, ANTXR2, HNRNPDL, PLAC8, AC131944.1, PDLIM5, BMPR1B, MTTP, TRMT10A, PPP3CA, PPP3CA-DT, BANK1, UBE2D3, ENSG00000246560, CISD2, TET2, GSTCD, LOC105377366, TIFA, ANK2, ANXA5,
BBS12, ENSG00000224786, AFG2A, NUDT6, JADE1, ENSG00000145391, GAB1, AC097658.3, LRBA, SH3D19, FBXW7, TRIM2, ENSG00000288637, KLHL2, PALLD, AC080188.1, SH3RF1, AADAT, ENSG00000288776, CDKN2AIP, LRP2BP, ANKRD37, FRG1, FRG1-DT, LINC02236,
LINC02226, MIR4458HG, AC091965.1, LOC100419318, ANKRD33B, FBXL7, MYO10, C5orf22, DROSHA, GOLPH3, ENSG00000272086, SUB1, RAI14, AC025754.1, SPEF2, NADK2, GDNF, DAB2, ENSG00000289699, PTGER4, ENSG00000289540, RIMOC1, ENSG00000251131, NNT, ENSG00000248092,
AC008808.2, ISL1-DT, ISL1, ARL15, ENSG00000288957, GPBP1, ENSG00000289152, HTR1A, ADAMTS6, MAST4, ENSG00000229666, PIK3R1, MAP1B, ENSG00000285804, TNPO1, ENSG00000249085, HEXB, IQGAP2, ARSB, SSBP2, POLR3G, MBLAC2, ARRDC3-AS1, ARRDC3, NR2F1-AS1,
ENSG00000278905, RFESD, CAST, AC009126.1, LNPEP, RIOK2, AC008883.3, RGMB, CHD1, LOC100289230, PAM, MACIR, FBXL17, ENSG00000286503, SLC25A46, NREP, EPB41L4A-AS3, MCC, DMXL1, ENSG00000249494, PPIC, ENSG00000249996, CSNK1G3, ENSG00000288766, ALDH7A1,
ISOC1, RAPGEF6, ENSG00000197536, ENSG00000283782, SHROOM1, AFF4, AFF4-DT, JADE2, TXNDC15, PITX1-AS1, TGFBI, NME5, EGR1, ENSG00000289267, CTNNA1, MATR3, PURA, LOC124900193, DIAPH1, SPRY4, LINC01844, ENSG00000285605, JAKMIP2, TNIP1, ENSG00000289970,
AC026688.2, IL12B, ENSG00000253978, KCNIP1, UBTD2, LOC105377730, ENSG00000289170, BOD1, LINC01484, CPEB4, RNF44, UIMC1, FAM193B, ENSG00000272459, RUFY1, HNRNPH1, CNOT6, ZFP62, AC008443.9, EXOC2, ENSG00000271727, FOXC1, GMDS, GMDS-DT, LINC01011,
ECI2, ECI2-DT, AL136309.4, NRN1, HIVEP1, JARID2-AS1, MYLIP, ATXN1, ENSG00000229931, LNC-LBCS, LOC105374971, ENSG00000260455, CARMIL1, LINC02980, H3C1, H4C2, H3C2, H2BC5, ENSG00000289117, ENSG00000291338, H4C4, H3C6, H2AC9P, H1-3, H3C7,
H2BC9, H3C8, H2AC13, H3C10, H1-5, H4C13, H3C12, H2BC17, H2AC17, PGBD1, ZSCAN31, ENSG00000289467, ENSG00000290051, LINC00533, PPP1R11, PRR3, GNL1, PPP1R18, MDC1, TUBB, FLOT1, ENSG00000272273, IER3, GPANK1, DDAH2,
MSH5, CLIC1, MSH5-SAPCD1, SKIC2, NELFE, HLA-DMA, ENSG00000248993, BRD2, RGL2, ENSG00000289100, HMGA1, ENSG00000288879, STK38, CDKN1A, DINOL, C6orf89, CMTR1, ZFAND3, ZFAND3-DT, TFEB, TOMM6, CCND3, TAF8, TBCC, CNPY3,
ENSG00000287825, ABCC10, SLC29A1, NUDT19P4, LRRC1, LRRC1-DT, DST, ENSG00000231441, BEND6, ZNF451, SMAP1, EEF1A1, CD109, CD109-AS1, IRAK1BP1, HMGN3, ENSG00000279659, TPBG, ENSG00000286875, DOP1A, PGM3, RWDD2A, TBX18, MAP3K7, POU3F2,
HACE1, ENSG00000271099, PRDM1, ENSG00000287044, ENSG00000217041, AMD1, REV3L, TRAF3IP2-AS1, ENSG00000289198, ENSG00000228624, TRAPPC3L, CALHM5, TPD52L1, NCOA7, RNF146, MTCL3, ENSG00000255330, PTPRK, ENSG00000289190, SAMD3, TMEM200A, CCN2, LINC01013, CITED2, LINC01625,
VTA1, NMBR, ADGRG6, HIVEP2, PHACTR2, AL138916.1, GINM1, AKAP12, ZBTB2, CNKSR3, ARID1B, AGPAT4, RPS6KA2, PDGFA, PDGFA-DT, SUN1, GPER1, MICALL2, ENSG00000225981, TMEM184A, LOC107986760, RPA3, ICA1, COXFA4, AC007029.1,
DGKB, AC003986.2, TWIST1, AC003986.3, CDCA7L, IGF2BP3, ENSG00000289109, TAX1BP1, TAX1BP1-AS1, AC005013.1, TRIL, FKBP14, LSM5, KBTBD2, RP9P, MATCAP2, ANLN, TRGV7, INHBA, GLI3, COA1, POLM, OGDH, H2AZ2, TNS3,
DDC-AS1, ENSG00000218586, LINC00174, LINC03011, AUTS2, BUD23, DNAJC30, CLDN4, LIMK1, EIF4H, GTF2IRD1, STYXL1, MDH2, HSPB1, YWHAG, ENSG00000233491, SEMA3D, DMTF1, SRI, AC002458.1, FZD1, CDK6, COL1A2, CASD1, SLC25A13,
SEM1, TSC22D4, PCOLCE, PCOLCE-AS1, PLOD3, ZNHIT1, CUX1, ENSG00000228393, SRPK2, CCDC71L, BCAP29, AC004839.2, LAMB1, CAPZA2, POT1, ENSG00000224897, ZNF800, CPA5, LINC-PINT, MKLN1, BPGM, AGBL3, CYREN, AC083862.3, CREB3L2,
DENND2A, ENSG00000285904, ZYX, FAM131B-AS2, TCAF1, LOC155060, ZNF775, ZNF775-AS1, AGAP3, NCAPG2, LINC02950, DLC1, CCAR2, LOXL2-AS1, DPYSL2, EPHX2, ZNF395, INTS9, HMBOX1, DUSP4, ENSG00000285601, SARAF, AC044849.1, GSR, ANK1,
AP3M2, AC103724.3, ENSG00000253330, MCM4, PRKDC, ENSG00000253688, SNAI2, ENSG00000288761, RNU6ATAC32P, NSMAF, CLVS1, PDE7A, ENSG00000272192, EYA1, AC111149.1, STAU2, PKIA, IL7, ENSG00000285744, RBIS, PARAIL, NECAB1, RUNX1T1, FLJ46284, AC084346.1,
INTS8, SDC2, LAPTM4B, RPL30, ENSG00000288752, PABPC1, ZNF706, UBR5, ENSG00000253669, RIMS2, EBAG9, EBAG9UORF, SYBU, TAF2, AP005717.2, FBXO32, TRIB1, PVT1, ENSG00000229140, NDRG1, PTP4A3, MINCR, ZNF696, ENSG00000272172, MAFA,
GFUS, PLEC, GLIS3, ENSG00000228322, CD274, KDM4C, TTC39B, BNC2, SAXO1, RRAGA, MLLT3, IFT74, PLAA, C9orf72, LINGO2, AL162388.2, TOPORS, TZMP1, ENSG00000288684, DNAJA1, VCP, FBXO10, TOMM5, ENSG00000256966, FRMPD1,
DCAF10, ENSG00000289159, ABHD17B, C9orf85, PCSK5, H3P32, TLE4, GAS1RR, ENSG00000285907, ENSG00000289123, IPPK, CDC14B, TSTD2, NCBP1, TBC1D2, NR4A3, ALDOB, ENSG00000270982, CT70, FSD1L, ZNF462, PTPN3, SVEP1, DNAJC25, DNAJC25-GNG10,
LRRC37A5P, UGCG, RGS3, COL27A1, TNC, CDK5RAP2, PSMD5, RBM18, MRRF, ZBTB6, PPP6C, GAPVD1, ENSG00000229582, ANGPTL2, NIBAN2, STXBP1, MIR4672, MIR199B, MIR3154, SPTAN1, LOC101929270, PTPA, AL161785.2, NTMT1, UBE2V1P4,
FUBP3, GFI1B, SURF1, SURF2, REXO4, ADAMTSL2, RNU6ATAC, LINC02846, GEMIN8, SH3KBP1, ZFX, ZFX-AS1, PCYT1B, AL121578.3, ENSG00000238123, DDX3X, SLC35A2, IQSEC2, SPIN4, IGBP1, JPX, ENSG00000274430, ENSG00000276784, BRWD3, LOC124905202,
CLDN2, ZNF280C, RAP2C, RAP2C-AS1, MOSPD1, FHL1, MTMR1, IDH3G, SSR4, FAM41C, ENSG00000272438, AL645608.2, HES4, ISG15, C1orf159, LINC01342, SDF4, B3GALT6, AURKAIP1, MRPL20, ATAD3A, FNDC10, ENSG00000286989, CDK11A, ENSG00000227775,
NADK, TMEM52, PRKCZ, PRKCZ-DT, FAAP20, SKI, LOC124903824, MORN1, RER1, HES5, AL139246.5, PRDM16-DT, PRDM16, ARHGEF16, WRAP73, TP73, GFOD3P, CEP104, DFFB, C1orf174, LINC01134, ENSG00000289893, KCNAB2, NPHP4, CHD5,
RPL22, RNF207, ENSG00000226944, AL031848.2, ESPN, AL031848.1, TNFRSF25, KLHL21, DNAJC11, RNU1-8P, VAMP3, PER3, TNFRSF9, AL034417.4, ERRFI1, ENSG00000238290, RPL27P3, RERE, ENO1, ENO1-AS1, GPR157, PIK3CD, CLSTN1, LZIC, NMNAT1,
AL357140.2, UBE4B, PGD, CENPS, CENPS-CORT, AL139424.1, AL354956.1, PEX14, ENSG00000272078, CASZ1, MTOR, DISP3, FBXO2, FBXO44, FBXO6, MAD2L2, DRAXIN, AGTRAP, CLCN6, NPPA, ENSG00000275915, NPPB, PLOD1, TNFRSF8, VPS13D,
DHRS3, ENSG00000288927, AC254633.1, PDPN, CASP9, DNAJC16, AGMAT, FBLIM1, ENSG00000224321, SPEN, SPEN-AS1, HSPB7, FAM131C, ENSG00000291077, AL109627.1, FBXO42, NECAP2, CROCCP3, RNU1-2, BX284668.6, ENSG00000290122, CROCC, ATP13A2, PADI2, LINC02783,
ACTL8, PAX7, UBR4, EMC1-AS1, SLC66A1, AKR7A2, RNF186, PINK1, MIR6084, DDOST, KIF17, MIR1256, ENSG00000236073, EIF4G3, AL031005.2, ECE1, NBPF3, ALPL, LINC02596, USP48, LINC00339, ENSG00000289694, CDC42, ENSG00000285752, WNT4,
ENSG00000285873, AL512444.1, HTR1D, ENSG00000261326, ZNF436, ZNF436-AS1, TCEA3, MDS2, LYPLA2, GALE, HMGCL, FUCA1, PNRC2, SRSF10, GRHL3, STPG1, NIPAL3, RCAN3, NCMAP, ENSG00000264443, AL445648.1, MIR4425, MAN1C1, MTFR1L, AL020996.1,
PAQR7, PAFAH2, SLC30A2, AL391650.2, ZNF593, C1orf232, CRYBG2, LIN28A, HMGN2, LOC124904769, ENSG00000289452, ARID1A, ENSG00000290006, PIGV, SFN, GPATCH3, KDF1, TRNP1, TENT5B, SLC9A1, SYTL1, MAP3K6, ENSG00000231207, GPR3, AHDC1,
IFI6, FAM76A, AL020997.5, SMPDL3B, DNAJC8, AL353622.2, SESN2, PHACTR4, SNHG3, SNHG12, SNORA16A, ENSG00000229388, YTHDF2, ENSG00000289291, EPB41, TMEM200B, AL357500.1, PTPRU, ENSG00000231251, RN7SL371P, ENSG00000237329, PUM1, ENSG00000215900, NKAIN1, FABP3,
TINAGL1, ENSG00000229167, HCRTR1, COL16A1, AL354919.2, PTP4A2, LOC128031832, TMEM39B, AL445248.1, TXLNA, CCDC28B, EIF3I, TMEM234, ENSG00000290045, MTMR9LP, AL109945.1, ENSG00000254553, ZBTB8B, NHSL3, FNDC5, AL031602.2, RNF19B, RPL18AP4, TRIM62, RN7SKP16,
PHC2, ENSG00000233246, CSMD2, C1orf94, SMIM12, TMEM35B, ENSG00000284773, SFPQ, NCDN, KIAA0319L, TFAP2E, AGO1, AGO3, AL139286.2, TEKT2, LOC100128093, ADPRS, COL8A2, THRAP3, MNMIP1, LSM10, MRPS15, AL596257.1, AC117945.1, LOC124904023,
GRIK3, ZC3H12A, LITATS1, MIR6732, EPHA10, UTP11, POU3F1, MIR3659HG, ENSG00000284623, AL354702.2, RRAGC, RRAGC-DT, AKIRIN1, RNA5SP44, BMP8A, PABPC4, BMP8B, LOC101929536, MYCL, MFSD2A, ZMPSTE24, ENSG00000259943, COL9A2, SMAP2, ZFP69,
NFYC, SLFNL1, SCMH1, SCMH1-DT, AC093151.8, ENSG00000204060, LOC128125817, HIVEP3, FOXJ3, RIMKLA, ZMYND12, PPCS, CCDC30, PPIH, CLDN19, ENSG00000288955, TMEM125, C1orf210, AL139289.3, ELOVL1, ENSG00000288772, HYI, HYI-AS1, ST3GAL3, ENSG00000236200,
LOC124904721, IPO13, ENSG00000288573, ATP6V0B, ENSG00000285649, SLC6A9, DMAP1, RNU6-369P, RPS8, AL592166.1, SNORD55, PLK3, DYNLT4, BTBD19, ENSG00000290041, UROD, HECTD3, LINC01144, TESK2, ENSG00000288208, PRDX1, TMEM69, RAD54L, NSUN4, FAAH,
MKNK1, ATPAF1, EFCAB14, AL135960.1, TAL1, FOXD2-AS1, FOXD2, ELAVL4, DMRTA2, AL049637.2, FAF1, EPS15, OSBPL9, NRDC, TXNDC12, BTF3L4, ZFYVE9, ENSG00000224680, TUT4, SHISAL2A, ENSG00000233664, ZYG11A, ECHDC2, ENSG00000237279, SCP2,
CPT2, MAGOH, MAGOH-DT, NDC1, YIPF1, TMEM59, TCEANC2, MIR4781, AL357673.2, SSBP3, LINC02784, ACOT11, TMEM61, LOC105378736, USP24, AL603840.1, PLPP3, PRKAA2, FYB2, DAB1, DAB1-AS1, TACSTD2, ENSG00000283445, JUN, AL136985.1,
LINC02777, ENSG00000237352, AL592431.2, HSD52, HOOK1, AC099791.4, TM2D1, PATJ, ENSG00000271200, L1TD1, USP1, ATG4C, LINC00466, FOXD3, FOXD3-AS1, ALG6, ROR1-AS1, CACHD1, ENSG00000234496, DNAJC6, ENSG00000290094, LEPR, LEPROT, PDE4B, DNAI4,
MIER1, ENSG00000289394, SLC35D1, SERBP1, GADD45A, ARL5AP3, WLS, DEPDC1, DEPDC1-AS1, LRRC7, LRRC40, AL353771.1, ZRANB2, ZRANB2-DT, ENSG00000271618, NEGR1, AL513166.1, AC105271.1, CRYZ, TYW3, LHX8, ENSG00000224149, AC099786.1, ENSG00000224493, AC092813.2,
ST6GALNAC3, AC104458.1, ST6GALNAC5, ENSG00000288543, PIGK, ENSG00000289212, AK5, ZZZ3, USP33, MIGA1, RNA5SP21, NEXN-AS1, DNAJB4, AC103591.3, GIPC2, RNA5SP22, IFI44L, RPL23P3, AL353651.1, ADGRL2, ENSG00000233008, PRKACB, ENSG00000271576, SAMD13, SPATA1,
GNG5, SSX2IP, LPAR3, MCOLN2, MCOLN3, SYDE2, AC092807.2, CCN1, COL24A1, SH3GLB1, CLCA4-AS1, HS2ST1, SELENOF, AL121989.1, ENSG00000267561, LINC02801, LMO4, ENSG00000234518, GBP2, ENSG00000284637, LRRC8C, LRRC8C-DT, ENSG00000271949, LRRC8D, ENSG00000272931,
BARHL2, AC092805.1, LINC02609, LINC02788, ZNF644, HFM1, CDC7, GFI1, DIPK1A, MTF2, DR1, ENSG00000223745, FNBP1L, ENSG00000224093, GCLM, F3, ENSG00000288736, SLC44A3, ENSG00000235501, TLCD4, TLCD4-RWDD3, RWDD3, RWDD3-DT, LINC01787, DPYD-AS1,
DPYD, ENSG00000288810, MIR137HG, ENSG00000280040, SLC35A3, AC118553.1, ENSG00000283761, OLFM3, NTNG1, ENSG00000289612, ENSG00000226822, SLC25A24, ENSG00000280186, STXBP3, GPSM2, CLCC1, TAF13, AL356488.2, SCARNA2, CFAP276, CELSR2, SYPL2, ATXN7L2, CYB561D1, RBM15,
RBM15-AS1, SLC16A4, LAMTOR5, LAMTOR5-AS1, CEPT1, DRAM2, CIMAP3, INKA2-AS1, LOC101928718, DDX20, KCND3-AS1, KCND3, CTTNBP2NL, MOV10, RHOC, TAFA3, ENSG00000224167, LINC01356, ENSG00000226419, MAGI3, RSBN1, AL137856.1, DCLRE1B, AP4B1, HIPK1,
HIPK1-AS1, SYT6, ENSG00000236480, NRAS, CSDE1, TSPAN2, ENSG00000229101, VANGL1, ATP1A1, ATP1A1-AS1, MIR320B1, PTGFRN, AL157904.1, TTF2, CD101-AS1, MIR942, TRIM45, WDR3, GDAP2, TBX15, LOC105378933, AL139420.2, WARS2, WARS2-AS1, AL359915.1,
LINC01780, RNU1-75P, RNVU1-4, ENSG00000290121, RNVU1-14, AC245014.3, PDZK1, POLR3C, RNF115, NUDT17, PIAS3, ENSG00000244619, LIX1L, POLR3GL, ANKRD34A, TXNIP, ENSG00000287978, PRKAB2, ENSG00000180867, AC242426.2, CHD1L, ACP6, RNVU1-21, MIR5087, ENSG00000206828,
LINC00869, LOC124904411, BOLA1, H2AC21, OTUD7B, PLEKHO1, ENSG00000285554, ANP32E, RNU2-17P, CA14, AC242988.1, CIART, ENSG00000289041, RPRD2, ECM1, ENSG00000289457, RN7SL600P, MCL1, LOC107985203, GOLPH3L, CTSS, ANXA9, CDC42SE1, MLLT11, GABPB2,
VPS72, ZNF687, ZNF687-AS1, RN7SL444P, PI4KB, AL391069.3, RFX5, RFX5-AS1, POGZ, TUFT1, AL365436.2, SNX27, MRPL9, OAZ3, ENSG00000234614, THEM4, AL450992.3, ENSG00000238279, S100A5, S100A4, S100A16, CHTOP, ENSG00000271853, AL162258.2, INTS3,
SLC27A3, AL358472.4, JTB, JTB-DT, MIR5698, TPM3, AL162591.2, TDRD10, SHE, UBE2Q1, CHRNB2, LOC107985206, ADAR, KCNN3, PMVK, AL451085.1, PBXIP1, SHC1, FLAD1, ENSG00000289103, ZBTB7B, EFNA4, EFNA4-EFNA3, EFNA3, DPM3,
TRIM46, KRTCAP2, ENSG00000273088, MUC1, THBS3-AS1, MIR92B, MTX1, SCAMP3, CLK2, HCN3, RUSC1, RUSC1-AS1, MSTO1, GON4L, RIT1, KHDC4, UBQLN4, RAB25, MEX3A, TMEM79, SMG5, RHBG, AL139130.1, MIR9-1HG, ENSG00000288835,
IQGAP3, BCAN, ENSG00000272068, NES, AL590666.3, CRABP2, AL590666.1, HDGF, LRRC71, ETV3, LINC02772, OR10T2, PYDC5, AIM2, CADM3, OR10J6P, SNHG28, LOC124904434, ENSG00000290105, AL121987.1, KCNJ10, DCAF8, DCAF8-DT, AL121985.1, F11R,
TSTD1, ENSG00000270149, ARHGAP30, NECTIN4, DEDD, SDHC, AL831711.1, FCRLA, FCRLB, DUSP12, NOS1AP, UQCRBP2, DDR2, ENSG00000230739, RGS4, LRRC52, MGST3, UCK2, STYXL2, POU2F1, ENSG00000272205, MPC2, DCAF6, LOC101928565, DPT,
ATP1B1, NTMT2, SRP14P4, MYOCOS, VAMP4, PIGC, ENSG00000227177, Z97198.1, TNFSF4, AL139142.1, ZBTB37, GAS5, RC3H1, RC3H1-DT, CACYBP, LOC105371622, COP1, ENSG00000236021, BRINP2, RASAL2, RASAL2-AS1, C1orf220, RALGPS2, FAM20B, TOR3A
